Organism: Homo sapiens
Source: Harmonizome dataset HMDB Metabolites of Enzymes
Set type: metabolite
Association: protein-metabolite associations by manual literature curation
Measurement: association by literature curation

Genes (34):
APOA1 CPT2 PNPLA3 CD36 CEL DGAT1 MOGAT1 APOA4 CPT1B LIPE MTTP APOB MOGAT3 LPL PNLIPRP1 PNLIP CPT1A PNLIPRP2 P4HB MOGAT2 MGLL SLC27A1 CES1 LIPA APOA5
PNPLA4 LIPF LIPC PLB1 DGAT2 CETP APOC3 APOE LIPG

Gene set: TG(22:5(7Z,10Z,13Z,16Z,19Z)/22:0/22:6(4Z,7Z,10Z,13Z,16Z,19Z))
Link: http://www.hmdb.ca/metabolites/HMDB55820
